# cellular response to triglyceride

Organism: Bos taurus
Source: Gene Ontology annotations
Aspect: biological process
Evidence codes: IEA electronic annotation; ISS sequence or structural similarity

Any process that results in a change in state or activity of a cell (in terms of movement, secretion, enzyme production, gene expression, etc.) as a result of a triglyceride stimulus.

Genes annotated directly (1):
- GPLD1 (glycosylphosphatidylinositol specific phospholipase D1): involved in, IEA; ISS

Identifier: GO:0071401
Synonyms: cellular response to triacylglyceride; cellular response to triacylglycerol
Parent terms: is a response to triglyceride; is a cellular response to lipid; is a cellular response to oxygen-containing compound
